Organism: Homo sapiens
Source: ChEA3 tissue library, colon
Content: genes co-expressed with the factor in samples of this tissue

Co-expressed genes (300):
ZNF280D, THADA, ZNF708, SMAD2, SHPRH, ZNF519, ASB3, CEP43, TBC1D32, MMS22L, ZNF678, MRPL42, PIAS2, ORC4, ATP9B, ODF2L, ZNF431, RP11-124L9.2, MORC4, FBXO22, RPAP2, HERC4, YAF2, CARF, MIPOL1,
PCNX2, AGO3, CYSLTR1, PPIP5K2, AFG2A, MAB21L3, TMEM212, CFAP54, ZNG1E, ATP1A4, ZNF546, TMEM182, ZNF268, ZNF675, KPNA5, MTBP, RP11-226E21.4, FSIP2, TEX9, KIAA1328, WTIP, SOD2, SCAI, EYS, CA5B,
TCF23, DLEU1, UGGT2, DDHD1, TMEM45A, ZNF562, RP11-47I22.4, TCTN1, ZNF788P, CCDC125, SPP2, HELB, SFT2D2, NEDD4, FAM241A, WDPCP, ZC3H8, ZNF670-ZNF695, MCPH1, ABHD18, AL023806.1, GOSR1, NME7, RP11-646I6.3, GDAP2,
ZSCAN30, DPH6, FRK, ADAMTSL3, PCNX4, NKAP, POU5F2, DNAJC10, TMEM266, ZNF8, INTU, XRCC2, ARSG, FTO, ZNF527, ZNF26, CAPS2, TRPM7, OLA1P3, ASTN2, ZNF714, RANBP17, MCM9, HTN3, VPS13B,
ZBTB37, GRIN2B, THAP6, ZNF273, FAM227A, FAM228B, DZANK1, RPGRIP1L, KCNB1, CTC-281F24.3, TYW5, INTS6, SHC4, CSPG4P12, SFXN2, HLA-L, LINC02210, DNAH6, GYG2P1, RSPH3, ICE2, ZNF765, ZFP14, N4BP2L2, RP11-749H20.3,
NANOG, TMEM105, SCYL3, MDM4, SSTR2, RP11-307A17.2, MTO1, CTRC, NUBPL, HYPK, POC1B, PUS7L, KCNG4, TSSC2, BRWD1, CLN5, KAT7, PLEKHA5, KYNU, IZUMO1, MPV17L, ANKRD36B, TAS2R4, BLOC1S6, ASB18,
ZNF426, METTL8, LRIG2, C9orf85, RP11-111M22.2, GPR82, PIK3C3, RP11-10O17.1, RSKR, LDHAL6CP, CCDC171, CCDC122, GUSBP3, USP49, CFLAR, CFAP107, AC017081.1, AC017081.3, ZNF814, RP11-24B13.2, AC004813.1, TSLIG3C, PGBD4, MORN3, STK3,
PRDM5, NMNAT1, LRCH3, ZBTB8A, ARIH1, ZGRF1, ZDHHC15, MBD5, METTL21A, COA1, RP5-1198O20.5, NRDE2, CACNA1A, CFAP68, C4orf36, ZNF85, CYP1A2, ZNF445, DNTTIP2, ICA1L, RNFT2, ZNF850, KLHL33, CCDC150, RPS6KA5,
TSPAN19, SRGAP1, LRRC74B, SLC35E3, RP11-169L17.3, ACBD7, HTN1, CRPPA, ZNF713, NEK5, RGS17, ZBTB8B, CYB5R5, ZNF7, DNAAF1, FAM221A, SAG, AP4S1, ZNF891, AP1M1, NPAT, ZNF791, USP8, DCLRE1C, STK33,
SRD5A1, ZNF557, TOGARAM2, CCDC66, ZNF70, TMEM192, RAD51D, ADGRV1, CTD-2521M24.4, TMC2, ESYT3, MLANA, ATXN3, RP11-2I17.1, SPACA6, ARHGAP22, RP11-586D19.1, ALG11, WDR31, LPIN1, SCD5, DENND2C, ANKLE2, EFCAB6, ZNF667,
CEACAM22P, LRRC49, GLB1L3, LRTOMT, TRIM72, ZNF37A, PCDHA4, PXMP4, RP4-701O16.5, RILPL2, RP11-124L9.1, ZNF506, GALR1, CRX, ZNF480, C8orf34, MCF2L2, CMB9-22P13.1, GOLGA8R, ZNF333, ZNF429, CCDC144A, MTRFR, HNRNPA1P54, MTFMT,
ZNF470, LCLAT1, RIMS2, GPALPP1, ZNF766, AC000367.1, SLC36A2, GVQW1, ZNF829, ZNF283, KIAA0825, RP5-1000K24.2, CCDC144BP, ATP6V0A2, SENP7, PKD1L2, RBM22P2, ZBTB20, TADA2A, CHST12, ZNF774, RP11-453N18.1, ZNF419, REV3L, ZNF329

Transcription factor: ZNF100 (zinc finger protein 100)
